# Hypertrophy model

Organism: Rattus norvegicus
Source: Wikipathways, Enrichment Map gene sets

Genes (16):
- Wdr1 (WD repeat domain 1)
- Il1a (interleukin 1 alpha)
- Dusp14l1 (dual specificity phosphatase 14-like 1)
- Eif4ebp1 (eukaryotic translation initiation factor 4E binding protein 1)
- Zeb1 (zinc finger E-box binding homeobox 1)
- Jund (JunD proto-oncogene, AP-1 transcription factor subunit)
- Ifrd1 (interferon-related developmental regulator 1)
- Il1r1 (interleukin 1 receptor type 1)
- Ankrd1 (ankyrin repeat domain 1)
- Atf3 (activating transcription factor 3)
- Nr4a3 (nuclear receptor subfamily 4, group A, member 3)
- Hbegf (heparin-binding EGF-like growth factor)
- Eif4e (eukaryotic translation initiation factor 4E)
- Ifng (interferon gamma)
- Ccn1 (cellular communication network factor 1)
- Myog (myogenin)

Identifier: WP442
